# phospholipase activity (GO:0004620)

Organism: Saccharomyces cerevisiae
Source: YeastEnrichr library GO Molecular Function 2018
Set type: genes annotated to a Gene Ontology molecular function

Genes (13):
FMP30, SPO14, DDL1, ICT1, ATG15, PLB2, PLB3, NTE1, LPL1, ECM18, PLB1, SPO1, CLD1
